Organism: Gallus gallus
Source: Gene Ontology annotations
Aspect: biological process
Evidence codes: IBA biological aspect of ancestor; IEA electronic annotation

Genes annotated directly (2):
- PHKG1 (phosphorylase kinase catalytic subunit gamma 1): involved in, IEA; IBA
- UGP2 (UDP-glucose pyrophosphorylase 2): involved in, IBA

Genes annotated directly: involved in, IEA (7):
- PHKB (phosphorylase kinase regulatory subunit beta)
- GINS4 (GINS complex subunit 4 (Sld5 homolog))
- PRKAG2 (protein kinase AMP-activated non-catalytic subunit gamma 2)
- PHKA2 (phosphorylase kinase regulatory subunit alpha 2)
- PHKA1 (phosphorylase kinase regulatory subunit alpha 1)
- PPP1R3C (protein phosphatase 1 regulatory subunit 3C)
- PYGL

Further genes annotated to more specific terms (17):
AGL, ATG2A, ATG3, EPM2A, GAA, GABARAPL1, GBE1, GYG1, GYG2, GYS2, NHLRC1, NR1D1, PYGB, RB1CC1, STBD1, WDR45B, WIPI2

GO term: glycogen metabolic process
The chemical reactions and pathways involving glycogen, a polydisperse, highly branched glucan composed of chains of D-glucose residues in alpha-(1->4) glycosidic linkage, joined together by alpha-(1->6) glycosidic linkages.
Identifier: GO:0005977
Synonyms: glycogen metabolism
Parent terms: is a energy reserve metabolic process; is a glucan metabolic process
Child terms with annotated genes: glycogen biosynthetic process (11); glycogen catabolic process (13)
